Organism: Mus musculus
Source: Gene Ontology annotations
Aspect: biological process
Evidence codes: IBA biological aspect of ancestor; IMP mutant phenotype; ISO sequence orthology

Genes annotated directly (2):
- Spata22 (spermatogenesis associated 22): involved in, ISO
- Topaz1 (testis and ovary specific PAZ domain containing 1): acts upstream of or within, IMP (occurs in testis) PMID:26358182 | involved in, IBA

GO term: spermatocyte division
The meiotic divisions undergone by the primary and secondary spermatocytes to produce haploid spermatids.
Identifier: GO:0048137
Synonyms: spermatocyte cell division
Parent terms: is a cell division; part of spermatogenesis
